Organism: Homo sapiens
Source: PathWhiz, Enrichment Map gene sets

Genes (20):
- ALDH4A1 (aldehyde dehydrogenase 4 family member A1)
- ARG1 (arginase 1)
- ASL (argininosuccinate lyase)
- ASS1 (argininosuccinate synthase 1)
- CKB (creatine kinase B)
- CPS1 (carbamoyl-phosphate synthase 1)
- DAO (D-amino acid oxidase)
- EPRS1 (glutamyl-prolyl-tRNA synthetase 1)
- GAMT (guanidinoacetate N-methyltransferase)
- GATM (glycine amidinotransferase)
- GLUD1 (glutamate dehydrogenase 1)
- GOT1 (glutamic-oxaloacetic transaminase 1)
- NOS1 (nitric oxide synthase 1)
- OAT (ornithine aminotransferase)
- OTC (ornithine transcarbamylase)
- P4HA3 (prolyl 4-hydroxylase subunit alpha 3)
- PRODH (proline dehydrogenase 1)
- PYCR2 (pyrroline-5-carboxylate reductase 2)
- RARS2 (arginyl-tRNA synthetase 2, mitochondrial)
- SLC25A15 (solute carrier family 25 member 15)

Pathway: Prolinemia Type II
Identifier: PW000087
